GO term: negative regulation of carbohydrate metabolic process
Species: Gallus gallus
Database: Gene Ontology annotations
Description: Any process that stops, prevents, or reduces the frequency, rate or extent of the chemical reactions and pathways involving carbohydrate.
Identifier: GO:0045912
Synonyms: down regulation of carbohydrate metabolic process; down-regulation of carbohydrate metabolic process; downregulation of carbohydrate metabolic process; negative regulation of carbohydrate metabolism
Parent terms: is a regulation of carbohydrate metabolic process; is a negative regulation of metabolic process
Regulates: negatively regulates carbohydrate metabolic process
Child terms with annotated genes: negative regulation of gluconeogenesis (7); negative regulation of glycolytic process (12); negative regulation of glycogen metabolic process (3); negative regulation of hyaluronan biosynthetic process (1)
Aspect: biological process
Evidence codes: IDA direct assay; IGI genetic interaction

Genes annotated directly (1):
- PCK1 (phosphoenolpyruvate carboxykinase 1): involved in, IDA PMID:2992770; IGI with UniProtKB:Q5G5J9 PMID:2992770

Further genes annotated to more specific terms (23):
CBFA2T3, CLTC, CRY1, ENPP1, EP300, FAM132A, FBP1, FLCN, GCK, GPR50, INPP5K, KAT2A, MTNR1A, MTNR1B, NCOR1, PASK, PFKFB1, PGP, PPARA, PPP2CA, SIK1, TIGAR, TRIM63
